# protein complex assembly (GO:0006461)

Organism: Caenorhabditis elegans
Source: WormEnrichr library Coexpression Predicted GO Biological Process 2018
Set type: genes predicted for the term from their co-expression with genes already linked to it

Genes (128):
copb-1 hpo-29 hsp-6 fln-1 rde-12 atad-3 gon-2 mars-1 hsp-60 rps-20 eef-2 cpna-1 srpa-72 copg-1 Y54E2A.4 copb-2 klf-1 T04A8.7 prel-3 cogc-1 haf-4 dhcr-24 rpl-13A ipla-1 sqd-1
rpl-24 tufm-1 par-1 epg-5 agef-1 Y38F2AR.12 catp-7 eelo-2 nkb-1 cra-1 cogc-4 nol-6 rps-4 gsy-1 cul-3 gly-5 gfm-1 xrn-2 marc-6 ears-1 men-1 pifk-1A rme-8 gcn-1 rps-5
rpl-15 laf-1 pph-5 spl-3 wars-1 cars-1 F46B6.6 nhl-2 nuo-5 eat-17 kcc-1 chc-1 rle-1 hecd-1 tsg-101 abce-1 hxk-2 elo-3 rpl-7 nhx-8 ego-2 epg-3 smp-2 phkb-1 gbf-1
tfg-1 Y41D4A.4 zyg-8 rps-3 tars-1 emb-9 hsp-1 cnt-1 mca-3 max-2 copa-1 pod-2 ech-5 rpl-6 erm-1 rpl-9 rme-1 eif-3.B vbh-1 eat-6 clp-7 uso-1 abcf-3 nep-2 tsn-1
R06F6.8 hpo-11 atx-2 rpl-8 pitr-1 rpl-17 vps-54 top-3B rfgp-2 tftc-1 rpl-5 ttc-7 rack-1 unc-116 sec-23 nsun-2 tbc-14 pab-1 K02F3.2 gck-3 tub-2 ctsa-2 rpsa-1 coq-8 pad-1
tat-5 unc-11 rabx-5
